GO term: positive regulation of proteoglycan biosynthetic process
Species: Mus musculus
Database: Gene Ontology annotations
Description: Any process that activates or increases the frequency, rate or extent of the chemical reactions and pathways resulting in the formation of proteoglycans, any glycoprotein in which the carbohydrate units are glycosaminoglycans.
Identifier: GO:1902730
Synonyms: positive regulation of proteoglycan anabolism; positive regulation of proteoglycan biosynthesis; positive regulation of proteoglycan formation; positive regulation of proteoglycan synthesis; up regulation of proteoglycan anabolism; up regulation of proteoglycan biosynthesis
Parent terms: is a positive regulation of glycoprotein biosynthetic process
Regulates: positively regulates proteoglycan biosynthetic process
Child terms with annotated genes: positive regulation of heparan sulfate proteoglycan biosynthetic process (3)
Aspect: biological process
Evidence codes: IDA direct assay; IMP mutant phenotype; ISO sequence orthology

Genes annotated directly (2):
- Mustn1 (musculoskeletal, embryonic nuclear protein 1): acts upstream of or within, IDA PMID:19410023; IMP PMID:19410023
- Slc2a10 (solute carrier family 2 (facilitated glucose transporter), member 10): acts upstream of or within, ISO

Further genes annotated to more specific terms (3):
Pxylp1, Ctnnb1, Tcf7l2
